Synaptic term: ATPase-coupled calcium ion transmembrane transporter activity involved in regulation of postsynaptic cytosolic calcium levels
Species: Homo sapiens
Database: SynGO expert annotations, shown on human orthologs
Identifier: GO:1905059
Parent terms: under regulation of postsynaptic cytosolic calcium levels

Genes annotated directly (1):
- ATP2B2 (ATPase plasma membrane Ca2+ transporting 2): (Non-neuronal tissue, Over-expression, Optical physiology) PMID 7929331
